# LHY binding targets (part 2 of 2)

Organism: Arabidopsis thaliana
Source: Plant Cistrome DAP-seq (O'Malley et al. 2016)
Assay: DAP-seq on PCR-amplified, unmethylated leaf genomic DNA
Peaks: 15282
Target rule: peak summit from 1,000 bp upstream to 200 bp downstream of the gene start

Genes with a peak near their start, continued:
AT1G71000, UGT73B1, AT4G23080, MYB54, AT5G37280, AT3G59350, PAN, AT5G46550, AT4G25610, AT3G62350, ROC1, JAL34, AT1G11990, AT5G62030, AT5G08520, PLT2, AT4G34140, LSM3B, AT5G41540, AT5G38750, AT4G17998, AT1G06640, FZF, AT3G14760, AT5G52330,
HCF243, AT5G42000, AT2G41705, AT5G35510, WRKY61, AT2G37530, AT5G26610, AVP1, SCRL20, SCRL7, AT3G44261, AT5G55560, AT1G45170, AT2G26030, SHR, AT3G58660, CIPK26, TOM20-3, AT4G30650, AT3G18840, G3Pp1, LBD16, AT4G16141, PCR2, FLA17,
AT4G30690, AT4G27657, AT1G28306, AT1G19620, AT3G51230, PKp3, SAF1, AT2G35612, AT4G21250, AT5G22960, PP2-A3, AT3G01190, AT1G26290, AT3G15115, AT5G46260, AT5G22270, AT5G07630, AT5G59500, AT5G59110, AT4G31290, IP5PII, LOG2, UBP2, AT1G05835, CHR34,
SDE3, AT3G58795, AT5G41590, AT1G16100, AT5G63190, AT1G54640, AT5G65166, PAB1, RMA3, WRKY56, ERS2, AT4G08380, ATG18B, AT3G23060, MYB24, AT1G32600, LAC14, GIK, AT3G05500, AT2G01023, AT5G09270, AT5G42310, BOA, BR6OX1, PRXR1,
AT3G58080, BGLU6, AT5G44080, AT5G41430, YSL1, AT1G53460, CYP76C2, AT5G09445, TOM2A, MLO15, QWRF2, AT5G58005, AT1G44130, CDL1, AT5G46600, AT5G23160, AT5G24880, MYB74, AT2G28671, AT4G16750, AT2G12405, CNGC19, AT5G37475, CYN, TET4,
E1 ALPHA, AT3G46630, AT2G46620, bHLH121, AT2G28590, AT4G05070, RTV1, AT5G16070, MIR395f, AT5G64880, AT1G33940, AT1G61750, ABCI8, AT5G43490, AT5G24620, RALFL10, AT1G73700, AT2G04870, AT1G28190, PIN7, AT2G15950, TPP, FAH2, AT3G59570, AT1G17960,
AT5G02940, AT2G03420, SEH1H, AT5G39010, MSL3, AT5G11840, AT3G16712, MS2, LCR19, CPK13, AT2G27950, AT1G30280, AT3G25597, AT2G10608, MTO1, AT4G31470, GSA2, AT2G47550, GSTU26, AT4G18320, AT2G23690, AT1G76920, ML5, AT5G49400, AT3G47910,
AT3G49770, AT5G53620, P5CS1, AT4G23730, ARI7, AT1G05291, AT4G26810, RBP45B, AT5G25270, AT5G52130, AT2G23160, AT3G27090, AT1G24220, AT5G04170, AT2G15260, ERD15, AT2G36792, AT5G59950, GH9B11, AGC2-1, AT5G59000, NAGS2, AT4G37690, AT4G00170, KT5,
AT4G33980, CBL9, VFB1, AAC1, AT5G15780, AT5G65660, AT4G05220, bZIP75, AT3G06970, AT3G23170, AT4G20830, AT5G44020, AT3G26580, GSTT3, MYB64, GulLO2, IDH1, AT5G62576, PANK2, RAP2.2, AT5G16860, AT1G15125, AT1G20750, AT3G06145, AT3G09510,
AT4G13550, AT5G50170, AT3G23080, TPR5, AT4G28420, AT1G54445, AT4G23340, AT5G65300, AT4G36510, MINE1, MEE49, LCR27, CSLC12, AT4G13790, STS, AT5G41670, ATS1, AT5G22450, CYP705A32, PUX1, FLA5, AT4G30370, LOH2, CDS5, AT5G66567,
AT2G39790, FLS1, AT5G02021, AT1G74250, AT5G61620, MRU1, FPF1, GPT2, AT3G04760, AT1G75810, AT1G49560, CIPK1, AT1G80850, TT4, AT3G27425, MMD1, ABCC15, PUB12, LINC2, MPK18, AT2G41190, AT1G21928, AT5G41330, CRY2, SULTR2;1,
AT1G70110, AT4G04190, CAF1, AT2G43850, AT3G11690, AT3G49710, AT4G22770, HAT22, AT1G30740, AT3G13610, ANK1, ALL1, MIA40, FAB1D, AT4G20880, AT4G34412, AT5G16567, AT3G23620, AT3G15830, OTLD1, AT2G27260, LEC2, HVT1, AT5G56530, AT5G08750,
AT4G13030, AT3G18680, AT3G21351, AT3G53065, AT5G16380, AT4G18450, FAB1B, A/N-InvC, AT1G18265, CYP78A7, AT5G56670, NdhU, PnsL1, AT3G19320, AT3G29785, AT4G25980, PATL2, AT1G21670, AT1G24420, MAG2, AT5G41675, UGT85A5, KU70, AT1G26620, ALDH3F1,
AT3G05600, PREP1, AT4G31875, AT5G57120, AT1G52342, AT2G15740, AT2G02960, INT4, IQD28, AT1G52810, AT1G63430, AT1G16515, AT4G22430, AT1G02550, GGT1, AT1G13390, AT2G24810, AT2G30220, AT1G17540, EXLB1, AT5G37470, AT3G12410, AT4G12500, AT3G61900, AT5G46310,
AT4G14103, AT5G59662, AT2G23110, AT5G39850, AT3G50320, AT2G15610, AT2G32130, AT2G24700, PEL3, ZF2, AT3G50040, AT1G77660, AT5G41830, AT5G34780, AGL33, AT4G12750, AT1G24210, AT5G54930, AT5G39240, AT2G42990, EXO70H5, AT1G20920, AT4G08640, GH3.4, AT5G08230,
AT1G12660, ATDOF4.2, AT2G41620, NRPD2B, SAC3B, MIR173, AT1G27820, RIC4, AT3G51320, AT5G59100, AT1G32650, AT1G02952, AT4G10500, KCO1, RIN3, TXND9, RABC2b, AT3G56320, ATL6, AT1G68820, ECT5, AT2G28220, AT1G63720, AT2G35260, RLP5,
DIS2, MDP40, AT5G62910, AT5G05220, AT2G25185, ALDH11A3, AT1G13130, NERD, LHT2, AT5G49448, AT5G25210, MYB43, AT1G25472, AT1G63130, GPAT2, AT5G44283, LUG, AT5G41810, AT5G52882, AT5G37440, AT3G16180, AT1G45165, AT5G62240, AT1G60900, AT1G27550,
AT4G31640, AT1G76190, DFC, AT5G63240, AT4G36770, AT1G04150, CIPK16, AT1G64710, ST4A, AT1G33260, NTL8, AT5G14480, MES10, GDU5, AT5G44565, AT3G59340, CYP71B25, GRXC2, AT2G32360, GL3, AT3G28710, AT3G18700, AT4G19980, AT3G01960, AT4G08874,
AT3G58250, IDD5, AT4G27745, HB32, AT1G69650, MC6, FAS2, CML23, AT5G01800, AtPOT1b, AT1G66870, AT3G23910, AT2G37370, KCS6, MPK7, AT1G10280, CAM6, AT3G27390, PUM7, SHB1, AT1G34580, AT2G30450, AT1G33760, AT3G06590, AAE16,
GLE1, CYP78A10, REV, AT5G37860, AT4G15080, AT4G28920, AT2G28770, AT2G03410, PP2-B2, AT1G22670, NRPC1, AT4G11655, RPA1A, AT5G12323, AT1G02600, AT3G07320, AT4G31760, GASA1, NIT1, AT5G15320, AT2G34280, AT5G37690, AT2G05500, BSH, AT5G25425,
CAM4, AT1G25422, AT5G65500, GATL3, PKR2, FMA, AT1G23040, AT1G19530, SMO1-1, AT4G33480, AT1G10350, MSL2, AT3G57750, AT5G54320, AT5G57655, AT3G20800, BET9, AT3G11720, AT1G47495, SOL1, AT4G18422, BUB3.2, CP29, AT3G01313, PDLP2,
AT1G48530, NHL3, SCRL12, RHA1A, CLC-C, AT1G01980, RL2, NAC019, ABCG25, AT2G03320, ATCHX8, LGT8, WRKY29, SHI, AT1G55530, AT1G11630, AT3G07025, PUB39, AT1G65483, CID3, PROT2, SUS4, HVA22A, LBD40, AT2G30150,
HAP8, AT3G19274, GI, LSU3, DREB2B, AT3G62336, RAPTOR1, ATG12A, AT4G14780, AT2G19802, BG3, AT1G31990, OTP82, AT3G05932, ASAT1, AT1G63600, LCR75, AT4G26550, AT3G55540, G4, AT4G26485, Tudor1, MYB39, AT2G21130, AT1G29580,
AT3G17100, AT1G52950, AT5G46560, AT1G59535, AT1G02420, AT2G03470, LEJ1, AT3G24508, PP2-B1, AT2G04790, PUM14, AK-HSDH II, AT1G16940, AT4G10890, AT2G26100, AT2G44175, AT3G51265, AT2G43540, AT5G38270, EXPA25, CARA, AT2G01560, AT5G42370, AT5G55856, emb1644,
WIP2, GATA20, AT4G15740, AT5G03995, AT2G41910, RD21A, AT1G04830, FTRA2, IDD2, AT5G61920, AT5G43401, CAT3, VPS2.1, ACR4, AT1G02300, AT3G10185, emb2734, AT4G01040, ACBP2, PTB2, DNF, AT2G36950, AT2G31140, AT1G12030, AT3G24750,
AT5G50310, AT5G37890, AT5G22780, PEN3, AT4G00600, BBX13, ACT4, AT5G50340, OBP2, AT1G11210, SAG24, FRK1, AT4G17210, AT1G30920, KAN3, AT1G70944, PEI1, SHP1, GPX8, AT2G04860, AT5G41630, AT1G45207, EDA6, AT4G33467, AT1G75560,
AT5G18840, AT2G22482, AT5G24390, AT5G38620, GRIK1, MEE9, AT3G26130, OZF2, PC1, SESA1, ARABIDILLO-1, CYP79A4P, MIR167d, AT1G68330, IDL1, AT1G70782, scpl18, AT2G38390, AT5G39471, AT5G53500, ALE1, PIN6, CID9, AT1G55000, SMAP2,
AT2G03310, AT5G05060, AT3G22150, UXS6, AT2G45180, AT3G16280, LON3, AGY1, AT1G26916, DYL1, RR16, AT3G51720, AT2G26370, AT3G59940, AT3G10290, LCR56, AT2G24670, HVA22F, AT1G14686, DHDPS2, AT5G09850, AT2G16880, SCRL5, AT5G37474, UTR6,
GC1, AT3G60700, SIRB, CEV1, AT4G08028, AT3G52120, ABI1, AT4G18660, AT3G08870, AT1G76360, AT5G28615, CYP722A1, AT2G32280, AT2G22890, WNK7, AT1G52860, AT3G21690, AT2G30300, AT5G65305, MAPKKK20, AT1G21475, EDA40, ERD7, PLC2, DEAR2,
AT3G47800, AT2G36320, GRF13, WRKY43, AT2G44140, ALIS5, GH9B9, AT2G40350, 5PTase14, MYBL2, WRKY34, TRM18, AT4G19430, AT5G53590, AT3G05220, AT4G05620, AT1G30290, AT5G22920, AT5G23405, PR1, AT1G55525, GN, Plsp2A, AT5G62340, AT1G69828,
AT3G18060, XLG2, MIR395c, AT3G10780, AT2G42910, PIP5K9, TRB1, AT2G06090, RHB1A, AT1G61540, ARFB1B, MIR397b, CYP79B3, AT4G15755, AT3G45248, AT5G28010, AT4G13000, AT5G27340, AT1G59835, FIP1, AT1G66310, AT1G34575, AT4G13505, AT5G09630, AT4G27870,
Cand1, AGL105, EMP1, NRP1, AT5G10780, AT5G53920, AT1G20530, NAC071, AT4G14200, AT3G45242, NLP1, SUVR2, AT2G22942, AT1G53180, XERICO, AT4G23490, AT1G72270, AT5G55135, AT1G62270, AT1G61890, AT3G25400, AT4G21903, QUA3, AT5G46890, LQY1,
AT5G23840, TMK1, RPB5C, FK, AT5G46060, AT5G41690, AT4G27610, AT5G45440, EB1C, AT3G58050, AT5G49410, AT1G21835, AT2G43440, SK 11, OBP4, AT1G60060, AT5G23550, emb2746, CYP76C1, AT2G39210, AT5G48270, SUVH2, SUVH5, AT3G13061, ANX2,
CYP81F3, AT4G39700, AT3G11591, EXGT-A3, AT5G03420, AT5G18490, AT5G42840, AT3G62160, SNI1, MIR857, EMB1241, MGT9, AT1G26762, NET1C, AT5G10950, AT1G77746, CYP78A5, GASA5, ACI1, AT1G11620, AT2G43200, PIN1AT, DREB2C, AT2G35290, AT4G11900,
ROPGEF5, AT1G72190, LCR46, AT1G05577, CIPK17, CYC3B, AT1G20470, AT4G24420, AT5G53540, AT3G01950, BETAG4, AT1G25988, AT3G30845, AT1G44080, AT4G39780, AT4G14240, MEE55, AT3G57770, AT5G08630, GPDHC1, CYCA1;2, UBC17, ADT4, SHM7, AT5G37030,
CYCT1;2, AT1G69825, CYP71B11, AHL19, AT5G27820, BCA4, AT2G40630, AT5G05140, AT4G20220, THI1, AT4G16080, CRK26, AT1G13609, AT3G17450, AT3G60290, AT3G06980, APS4, AT5G44830, IMS2, AT1G67250, AT1G70040, MYB41, AT5G16610, RPS2, AT5G18720,
AT1G76270, CPL1, AT1G78840, AT5G62865, AT5G38260, ACA8, AGP25, RALFL15, AT3G45525, SUVH1, VDAC3, SCPL49, KUP9, LCR48, AT1G27240, BT4, SAC8, AT5G55340, HCD1, RTFL21, TAAC, HIPP21, AT5G54300, AT3G50210, AT2G22730,
AT2G38000, 5PTASE11, AT1G63740, AT5G04045, AT5G44585, AT2G18540, EHB1, ERF104, CHX17, MRL7-L, AT4G04077, AT1G75650, AT5G15000, AT5G44973, ALDH3H1, LCR63, AT5G26290, AT3G05640, PHE1, GPT, AT1G10690, DWA1, ATCSLA15, AT2G17710, HRGP1,
AT2G27535, AT3G04480, AT5G28288, PIN3, AT1G32860, KNAT6, AT-HSFB2B, PAO1, AT1G18871, AT5G42910, AT3G58290, PDE329, SAMC1, ATG3, EM1, AT1G62310, AT1G35780, PUM12, AT1G07135, RPK1, AT4G01000, AT4G07675, AT1G60240, TEX1, RNS1,
AT1G31110, GLTP1, AT4G28397, CRT1, PPa4, SAE2, AT1G15590, DGK3, AT5G51410, AT4G31620, AT5G47290, AT4G00895, AT4G00238, AT4G34170, AT5G44705, MAPKKK17, AT2G31040, AT4G39050, AT5G36925, AT1G52618, AT5G54520, UGT75B2, AT3G49070, BTS, AT2G29620,
AT3G48970, AT4G10730, AT2G02880, AT1G53450, AT1G34419, XIP1, FUT3, AT5G51470, AT4G35820, MAPKKK18, AT3G13062, AT5G28690, MYB22, AT1G53250, AT5G50880, AT5G02000, AT1G62070, AT5G03020, TBL16, AT4G11985, CSLB03, AT1G20795, AT1G57780, AT1G52370, AT4G15610,
AT4G37608, AT5G52530, IQD22, AT3G12510, AT5G47435, AT3G58110, AT1G07901, COPT3, AT5G22870, TTL, AT2G34700, AT5G67488, AT3G43430, CPNIFS, AT3G27880, AT3G17920, PGL5, AT5G42232, AT1G51610, AT3G50123, MYB59, ABCB28, GulLO4, AT1G51090, AT5G37380,
RR22, XTH28, AT3G54400, AT2G29880, AT3G09100, AT1G06100, SHA1, AT3G20365, AT5G06740, BGAL15, ECT6, AT4G39190, AT1G68260, AT3G61720, ETR1, AT4G22214, AT2G43550, AT4G16146, AT4G15545, AT2G34200, ALD1, MIR777, XDH1, AT3G12620, AT1G53110,
HRS1, AT1G25370, AT1G68700, AT4G27050, AT4G08270, AT2G01250, VAMP713, BGL2, BCE2, AT5G54365, AT1G72130, AT5G24370, ECIP1, CASP1, ZAP1, CCL, AT1G68030, AT1G60680, AT5G41290, AT3G22345, AT4G26940, AT3G09160, OEP16-1, CDR1, SLT1,
MED19A, AT3G26510, AGP20, AT4G09462, AT3G24690, NET2C, CAT6, AT5G15270, AT2G25070, AT2G37990, AT4G18230, AT2G37890, PNT1, AT5G46130, CYTC6A, FIB4, AT2G14290, FLS2, AT1G23640, SRPK4, IWS2, AT1G69587, HDG8, AT2G12900, AT1G54740,
AT3G22160, AT5G08690, AT1G32190, AT2G01818, AT2G24834, AT3G44100, ATGA2OX1, AT4G17085, AT5G49130, AT5G51310, AT5G62830, PECT1, AT3G43240, SKIP2, SCRL16, CYP94D2, AtPOT1a, PROPEP3, AT4G12405, EXO70G1, AT2G36350, PBL1, AGL43, EDA5, AT2G26940,
GATL7, AT5G39895, AT5G11325, AT1G74150, BGLU9, AT1G42960, PRP40A, AT2G42350, AT3G05440, AT3G43583, GRF9, AT1G50660, CYP71B5, AT4G30090, AT1G22630, PRP2, AT1G52191, ArRABA1h, AT5G50060, AT3G03400, AT4G39404, AT2G45360, AT1G50050, JMJ14, BAG6,
ENODL4, AT3G43840, AT4G19200, ACR1, AT5G39900, TED6, AT1G54575, AT5G54067, AT5G56200, MES16, AT1G55260, AT1G51823, AT1G20870, AT3G23970, TMN6, AT5G06120, AT3G49610, AT5G53045, LSP1, YUC4, ARI9, AT5G51030, FUC95A, AT2G43445, AT1G47810,
RGP1, AT5G18900, AT3G06170, AT1G35830, PIP1;4, APL, AT1G50790, AT3G06840, AT3G54760, AT1G20640, AT5G09720, RAP2.9, DSS1(I), PERK6, AT1G65950, AT1G77220, PRR5, AT2G46560, AT1G78990, AT4G19760, NADK2, AT1G79630, AT5G14360, PRS, AT5G20950,
AT3G43670, PLS, FTSH6, AT3G10310, NUB1, AT5G02530, MPK5, MES18, AT2G03460, AT2G35736, AT4G23460, AT1G70020, AT4G29103, WRKY42, CIPK7, CDC27a, AT1G80780, GA20OX5, 4CL8, CYP718, AT5G12980, AT3G03852, GT13, PSK1, AT4G13160,
OFP9, AT5G44260, AT4G03728, AT2G22790, TMT1, NPQ1, AT1G32030, AT2G43860, AT5G24316, AT1G09500, AT1G33607, AT4G33500, TAG1, AT5G47310, AT5G02950, AT4G05060, AT4G22870, AT4G27720, AT2G15930, PBP1, AT1G62480, AT1G68390, AT2G47500, AT1G11660, PUM15,
AT5G12270, LBD35, AT5G58530, AT1G21680, MYB114, AT5G10070, AT4G37440, PIRL9, AT1G20690, AT2G12646, AT4G03565, AT5G16430, HDA9, VIP2, AT3G27910, MIOX2, MPK1, AT4G23110, AT4G02180, AT5G50930, ANNAT4, SBT3.5, AT3G16510, AT5G64850, LpxB,
XERO1, AT5G25410, AT3G22430, AT5G35890, AT1G31500, AT1G47280, AT3G20450, ATHAL3B, BOR1, AT2G21340, SUC2, AT1G09920, AT4G29654, BPM6, MIOX1, AT5G23360, AT5G50115, AT1G66060, KCS3, AT2G20465, AT3G16560, FLA10, ALDH12A1, ERD3, AT3G20030,
JAZ10, AT4G37170, AT5G37150, AT3G08880, XRN3, AT4G34415, MFP1, SUVH9, ARI1, AT3G03000, AT3G27900, AT4G30680, sks18, AT5G12070, AT3G45760, AT2G16365, AT3G59110, AT3G26100, AT5G13950, AT1G11362, AT3G27680, MAP65-9, AT5G01230, FRO8, CUC1,
SCRL18, BRL3, AT4G14230, CEP3, AT2G12400, AT5G41614, UGT76D1, AT3G06480, AT1G78010, AT2G21530, SSL2, AT4G39970, AT5G18990, AT3G43431, TET5, CYP89A9, AT3G14920, CLPB2, AT4G23720, LAC6, AT3G21490, CRCK2, AT4G08530, AT5G48710, AT5G64572,
RAV2, AT5G65925, MYC3, AT2G31005, AT4G24410, ATB' ALPHA, MYB72, AT1G74620, AT3G30778, AT1G52050, AT3G45210, NPX1, AT4G02541, AT3G15740, AT2G37050, AT3G05858, AT3G11830, BR6OX2, BBX27, AT4G29735, AT3G56880, HA7, CYP706A6, AT5G07140, CYCD4;1,
UBQ3, PIP, AT3G11150, AT5G16680, FKD1, AT1G46554, ERA1, CML43, AT1G71910, AT5G65380, AT5G48655, IPT3, AT3G51090, AT1G19740, AT1G23600, SUMM2, CDC48, AT1G36940, AT3G58370, RR21, AT1G12570, AT1G20910, AT1G31850, AT4G28140, AT3G25090,
MIF3, AT3G49520, AT1G52720, LEA14, AT5G17190, AT2G22145, AT1G77145, HTR12, COL9, AT2G16881, AT4G19180, AT4G04745, WRKY49, AT4G21216, IPT5, MSRB7, ERF110, AT3G46400, AT3G45620, AT2G28330, AT5G57210, AT4G29700, AT2G42365, AT2G24870, AGP9,
AT5G56240, UBC8, AT2G46787, AT2G19290, AT3G04140, AT5G53480, AT5G35870, AT2G40745, AT3G47840, AT4G30840, AT3G13000, AT5G49420, AT1G70150, AT5G06830, AT3G47380, AT4G15680, AT3G49950, AT3G27120, FRD3, SNZ, RAB18, LCR76, LSM8, bHLH34, AT4G11810,
SUVH4, AT3G04010, RIBA2, AT4G18080, AT3G10116, AT5G39410, AT3G22540, AT4G25170, CBL1, SYP31, AT4G37860, PORA, IOS1, AT1G67455, AT3G04020, AT2G34910, AT4G39630, AT3G05470, ROT3, CYP704A2, AT1G23170, AT2G07020, OTP84, AT4G13445, ML1,
AT1G14460, AT3G23270, AT1G11360, AT3G01230, MIR169n, APT2, AT3G07400, AL7, AT3G09405, AT1G49580, AT4G33920, AT2G38370, TRM4, LCR52, AT5G25820, AT3G30456, AT5G41992, AT3G59120, AT1G60010, AT1G77700, AT1G59833, RALFL25, AT1G09200, KCS17, CYP709B1,
AT1G31530, AT1G61795, ALPHA DOX2, AT3G52950, AT2G27180, AT5G23640, AT2G29180, AT2G04925, C4H, AT1G26797, ABCG10, AT2G37520, AT1G27640, AT2G18590, AT5G06330, AT2G23440, HSD5, ABCB11, AT1G71140, AT2G16290, AT5G37420, AT3G47080, PFA-DSP4, PGR5-LIKE A, AT3G13410,
AT4G12980, SCPL11, AATP1, AT2G45500, AT3G10300, MGT3, BGLU10, MYB118, AT4G28780, PHB7, FQR1, AT5G02615, GA2OX2, AT3G28020, AT1G04790, AT3G21650, AT1G66300, LCR5, AT5G52010, JAG, AGL38, AT1G26130, ER, BGAL14, AT3G56050,
AT2G13720, AT1G05330, PMT5, AT3G55640, AT3G25120, AT2G36724, BAM4, AT5G14730, AT2G42760, AT1G05250, AT3G51700, AT4G23510, PI4K GAMMA 7, AT1G16270, AT1G49460, TTN5, AT3G06000, AT3G25640, AT3G22057, AT1G10410, AT3G58390, RS2Z33, RUB1, PUP11, AT1G53282,
CPSRP54, AT5G57640, AT5G47330, AT5G04160, FLA8, AT3G18410, AT4G29630, AT4G18870, AT1G34360, RPA32B, RALFL8, AT1G42710, AT5G05450, AT5G01280, AT1G34270, AT5G35560, AT2G27505, PYL6, BGLU34, AT4G24130, AT3G57620, AT5G01250, AT4G17612, CAF2, AT4G13040,
AT4G14160, AT5G59700, DRIP2, AT2G26050, AT1G73940, AT5G51390, AT1G60410, PR4, HDG12, AT4G39820, AT3G44330, TRZ1, AT2G23945, AT5G42660, AT2G43210, SGT, AT2G42340, AT5G16230, AT3G58060, AT2G32170, AT1G04320, NYC1, AT4G21660, TRANS11, AT4G22170,
AT4G30030, AT5G44390, AT2G36325, SS4, AT1G14340, HSFA2, UAH, AT1G48745, AT1G14260, PLP3b, AT4G08395, AT1G67660, AT1G17330, AT2G38550, AT1G15940, AT1G19370, DDL, PUP1, AT5G42146, SSP, RLP54, AT4G13180, AT1G35550, ABCG20, AT4G22390,
HOL2, CCR1, AT4G15050, WLIM1, AT5G65040, AT2G35250, UBC2, SBT4.13, AT5G42203, SOB5, AT3G45710, AT1G21065, AT3G48490, AT3G04732, RAB7A, AT2G42425, AT5G02430, RbcX1, AT5G26617, AT5G61710, SLD1, GDPD5, AT1G23450, AT1G56300, ADS2,
FMO, AT1G68500, bbx23, AT4G11570, AXR1, AT5G46840, ARO4, AT5G55507, AT5G15980, AT3G21338, AT5G44286, PFK7, AT5G39560, AT4G31270, AT3G15440, AT1G65352, AT5G55410, AT1G75960, AT1G53023, CBP20, WNK9, AT2G40230, AT3G51325, AT5G01020, MIR395e,
CDKE;1, AT3G26782, SNC1, AT2G37478, AFH14, RLP4, AT5G25400, AT1G70770, WNK8, AT2G37200, AT5G35695, FSD1, AT1G71360, AT2G32415, DMT2, AT1G48820, MYB30, AT3G45243, AT4G33930, AT5G03250, AT4G05590, AT3G04650, AT2G46230, LECRKA4.2, PGL2,
AT1G18130, PCL1, AT3G57120, AT1G03640, AT1G58320, AT3G29000, AT5G59020, PMT6, AT5G44450, AT4G17780, AT1G77600, EMB1687, MMZ3, UBQ14, AT2G20070, AT2G21690, AT3G01300, TPR8, AT4G33070, VEL3, AT1G48540, emb2410, AT2G18070, AT2G14700, AT3G43750,
AT1G63560, AT3G44610, SHM6, AT5G49860, AT3G16432, SWN, AT3G23145, TET3, AT1G15757, AT3G14030, AT1G28930, NACA2, PAT1, FLA7, AT3G13140, LHCA2, CYP96A8, AT1G29965, AT5G51490, SP1L1, AT3G47010, YUC6, AT3G43722, TCP17, ADT5,
Tic20-V, MEE34, SCRL9, GRP7, AT3G16310, DIR5, AT3G22421, AT2G13510, AT1G30320, AT2G40081, AT1G42525, RLP16, HSFB3, SNX1, MYB28, SNC4, AT3G59620, AT1G70200, PYL13, BBX17, AT4G34330, AT1G61097, AT2G15270, AT5G37560, AT3G21680,
AT5G35540, SYP121, AT5G50360, AT2G04280, HDG11, AT5G59760, DA1, AT1G80870, GulLO5, AT5G11310, AT1G07680, AT2G46140, AOS, ABF2, TMT2, AT4G28703, AT5G51790, AT3G55290, AT3G53990, PHT1;8, AT1G19320, AT5G37750, AT1G01390, AT3G19010, AT1G77020,
ATCAD4, AT3G60961, AT5G30495, AT3G24040, HSF3, AT1G25240, AT1G24300, AT3G46910, VLN4, TCP12, AT3G06150, DHNAT2, ABCD1, PORB, AT4G08190, AT5G16453, AT59, SDHAF2, AT5G02580, GATL2, CWLP, BLH4, AT1G34042, CSTF77, AT5G14140,
SEC61 BETA, AT3G26880, RLP15, AT5G28885, LRX1, CP1, LDA, AT2G17305, HDA2, AT2G27200, AT5G44065, AT1G52347, UBQ1, AT5G64690, PES1, AT1G09680, AT4G00070, AT5G19100, AT1G45229, AT5G66530, MLP28, AT1G04470, AT1G06700, SS2, AT5G46520,
BT1, AT2G23970, AT2G27930, VGT1, Hop3, AT5G24680, AT3G08620, PLA2A, AT3G19055, BFT, AT3G08030, AFR, AT3G30730, AT1G17665, AAK6, AT4G08310, AT5G52020, AT1G75140, CYP86C4, UMAMIT2, AT1G10380, AGL6, AT5G55400, AT4G10480, AGL80,
CBF2, AT5G02210, AT5G24318, AT2G24950, AT3G28570, AT2G25330, HVA22C, AT5G38690, AT2G15560, AT2G34030, AT1G51910, SCPL34, CLS, APK2A, ZCF125, AT5G22080, FRO1, AGO7, AT2G19440, AT4G37180, AT2G47280, ECA4, FBA6, AT5G56060, AT5G18790,
PNC2, SUS1, AT2G38304, AT5MAT, AT1G34220, AT1G52315, AT5G46440, CBF4, AT1G48490, PAD4, CYP71B12, scpl29, RCAR1, SFR2, SUC1, AT4G14360, AT1G53265, CM3, AT3G03272, AT1G32090, TBL20, RD19, AT3G50120, AGP31, AT4G22190,
AT5G64870, AT1G19990, AT1G45242, HTB9, AT3G14750, AT3G51057, PCR1, AT3G17261, AT4G12334, AT3G15720, AT1G49140, AT2G30032, AT5G53910, HYL1, AGL82, STH, AT5G23870, AILP1, NIC3, AT2G28720, YUC1, AT4G27740, MIR157a, FNR2, AT3G02930,
RABG3d, AT4G29200, AT2G25730, AlaAT1, AT4G05494, AT3G15900, LCR59, emb2394, NHO1, AT2G45840, AT1G66220, AT2G42660, AT1G01490, ZIP12, HEMA1, ABF1, SEX1, AT4G12825, AT4G01760, AT1G03220, AT2G42835, AT4G10290, IPT4, AT5G17340, ADF10,
AT4G22520, AT2G17785, AT5G23575, AT4G18650, KNAT4, AT4G24015, GDH3, AT1G73610, PUM17, AT5G12060, AT2G41840, UBC20, GUS2, AT1G05550, AT5G53690, AT5G49640, BRG1, AT1G19400, AGD2, AT3G24332, AT3G16580, AT5G13590, AT1G64420, AT4G19970, AT3G66654,
AT3G01850, AT2G02720, TOC1, SIGE, GAD5, MFP2, AT1G62863, DCL4, CLL2, AT3G62060, AT1G31710, HVA22J, AT4G12230, AT4G18501, AT3G42780, AT4G00124, EXPA5, AT2G20920, MET1, AT4G17900, TUB2, AT2G37580, AT2G46580, PD1, AT1G65550,
ABS2, AT5G03490, RBX1, ATMYC1, XND1, AT1G66173, ACX1, AT2G39860, AT3G18815, NPQ6, AT5G56369, GATA1, AT5G53905, AT2G02680, AT2G33410, AT4G27560, AT5G66180, AT2G47440, CYP71B38, RCI2A, ATI2, EXT12, AT2G41930, AT5G16470, EHD2,
CAM7, AT5G57890, AT1G52360, SCRL27, AT3G29152, AT3G22490, AT5G44470, AT3G04545, AT1G76450, RIC3, PAB2, NP1, IPS1, NAC007, AT2G20597, AT1G80570, AT5G50361, AT1G62350, AT2G16005, CYP86C1, AT3G60380, AT4G14815, AT5G49120, CYP72A10, AT1G74610,
INT3, TFIIB, AT4G10110, AT5G05113, AT3G14452, AT3G14960, CYP710A4, MIR169m, AT1G76954, DI21, SK9, AT4G14020, IPP1, AT2G04570, AT5G43640, AT5G25420, RD22, AT1G30910, AT1G36920, AT5G01790, NAPRT1, AT4G37175, AT3G52790, AT3G10030, CYB-1,
MUS81, GPX6, AT5G38290, AT4G13360, GATA29, AT1G70180, AT1G50000, UNE11, AT2G21580, AT1G78500, AT2G32820, CCD7, AT3G04170, AT1G23205, AT2G42690, AT2G23390, AT4G26385, AT1G33710, AT5G28052, PERK7, LCR81, AT3G10195, AT3G28680, AT3G62010, AT1G62880,
AT3G19970, AT1G02770, AT1G04570, AT3G10120, AT5G25280, AT2G04090, WRKY14, AT1G74055, ATK3, AT5G26220, SEC6, FBL17, AT3G29034, PRB1, AT4G38052, AT4G03410, NCED6, rps15ab, AT1G55210, AT3G24240, M10, AT3G44810, FAP1, AT2G19000, AGL42,
HAK5, AT2G17050, AT3G07460, MKK10, NAI2, AT5G25360, AT3G28270, AT1G52490, AT1G72010, AT1G45244, AT1G09010, AT1G34420, AT4G32350, AT4G10870, AT1G48510, IPT7, AT5G42530, AT2G28510, ILL6, AT3G21410, AT3G05602, UGT84A3, AT5G66580, OFP5, FT1,
CYP71B26, MAN5, AT1G30250, AT1G53625, RECQL2, AT2G22905, AT1G17500, AT3G10200, AT1G64850, HA6, AT5G66564, AT5G61820, AT4G29370, AT5G66535, AT2G15960, AT2G17525, AT3G62570, AT5G52690, AT3G03920, SKdZeta, AT1G49220, AT5G43150, AT5G04700, AT1G28140, AT3G20530,
AT5G22140, AT5G40800, WRKY38, SDG21, AT5G36240, AT3G46666, AT3G27210, BNQ2, AT3G01930, AT1G31510, MIR157b, AT5G63260, AT1G49180, WRKY7, AT5G12910, GTR1, AT1G74940, PDC2, ABF4, AT1G11765, AT3G13120, AT1G35420, NAKR1, AT1G75150, AT1G47410,
FUM2, NRT1:2, AT5G61835, DEG1, AT1G36320, AT2G15010, NAT12, NAC089, AT4G12070, AT1G51355, AT4G33730, AT1G29380, AT2G04850, AT1G65907, AT2G23067, BI1, AO4, XPL1, NUDT8, AT2G27780, AT4G08035, AT4G17215, PLT1, AT5G39120, AT2G41060,
AT1G26450, DOF4.3, HMA2, AT3G28440, CRF2, APC2, AT1G21010, ABCG32, AT4G00390, AT5G48900, RAB11c, AT5G22090, AT5G01030, AT1G43667, CEL3, ADF1, AT5G44950, AT1G67360, AT3G19200, AT3G19900, AT1G15620, AT5G38990, AT5G35995, AT4G19740, EXO70E1,
APP1, AT3G54570, AGL61, CCB4, TRO, AT3G57030, NET4A, AFP3, AT3G54750, AT2G38180, AT4G08460, CSLG3, LHCB2.1, AT3G56390, AT3G14820, AT3G29075, AT5G47160, AT5G40720, AT1G28310, AT2G33760, AT5G39730, AT2G21010, GK-1, PDF2.1, AT5G61910,
AT2G36730, AT1G71450, AT1G50880, AT3G44710, BRC1, AT1G29660, EB1a, AT1G54880, AT5G46720, BGAL9, AT3G15251, CML37, KASI, AT4G12432, INV-E, AT2G21560, mtACP2, AT2G43660, AT1G51900, ATM2, AT1G56418, AT1G56680, PTAC17, NRT2.6, BCAT3,
RLP9, AT4G13330, PEL1, PUM11, MSH5, AT3G45670, MYB16, AT5G40600, AT5G38080, NLA, AT3G57850, AT1G73630, AT4G15060, UBC25, AT3G43710, AT5G44910, AT2G24550, AT4G21620, LETM1, AT4G32342, AT3G50170, LHB1B1, CRK2, AT1G57775, ASL15,
AT1G11220, AT4G30040, AR781, AT4G11970, CDKB1;1, AT3G15630, AT5G42405, PLDALPHA3, AT1G48990, STOP1, AT2G40815, AT1G09640, AT2G43670, AT5G24205, AT3G24870, OFP17, RRG, ECT4, TRX3, AT4G30380, AT1G60095, AT2G36630, AT3G55573, NADP-ME3, AT5G45670,
AT5G47300, FC1, GLR3.5, AT5G35698, LAC3, AT5G27810, AT1G57710, SEN2, PAB3, MPC, AT1G53635, AT1G52750, AT1G68250, AT5G59845, AT1G22430, MIR780, CDS1, AT3G02490, SPDS2, EXO70A2, PLA2-BETA, ABCG34, AT1G73066, CYP72A14, AT5G35480,
GALK, AT3G59430, CHX18, AT5G59350, AT4G31330, GLR2.2, WRKY68, AT3G52941, ASP3, AT5G42235, AT1G35510, AT4G25150, MEKK3, AT1G30473, AT4G29440, AT4G32924, AT5G40290, AT4G39830, AGAL1, AT5G06370, AT3G25410, VIM5, MEE31, AT3G47590, AT4G22217,
AT1G54520, AT2G32110, MGE1, AT5G57720, AT4G03292, AT5G44562, AT1G54095, AT3G11860, IAA5, AT5G38440, AT3G50764, AT3G46610, AT1G12805, ZIFL2, AT2G18560, AT4G26910, ATI1, HAM3, AT3G56130, MYB115, MYB29, AT5G63200, AT2G28040, AT1G75710, DIP2,
PUM24, AT5G55660, AT1G76140, AT1G64820, LCR50, AT5G48420, AT2G43600, AT3G43490, NAC2, AT4G04580, AT4G10210, RCD1, AT2G07200, CLA1, AT1G60890, AGL53, RPS11-BETA, AT1G48100, GGPS4, AT1G27090, AT1G19960, AT3G02250, EMB3123, AT2G38510, AT2G34840,
TT5, TOPP4, AT1G17410, LCR1, AT3G47980, AT3G19515, AT2G16490, AT3G53980, PWD, AT4G29590, AT4G09070, RH1, AT5G40140, PDIL5-3, AT1G66830, AT3G59020, AT5G61520, AT4G01240, AT1G52343, AT2G05294, AT3G43402, AT2G19050, AT4G34500, NPGR2, CHX21,
AT5G26130, BETA-TIP, AT3G18720, AT2G32060, AT1G23037, AT1G67390, LHCB2.3, AT1G50220, UMAMIT29, EIF3B-2, delta-ADR, AT2G40570, AT4G21640, AT4G25180, AT5G52880, AP1, AT5G05657, AT5G27770, mMDH1, AT4G16008, AT1G28610, LOG4, AT4G15930, P1R1, EMB2777,
MYB68, AT3G21910, TWN2, AT1G12180, PrfB3, MTM2, AT2G04750

Family: MYBrelated
Product: Homeodomain-like superfamily protein
GEO sample: GSM1925526
